Organism: Homo sapiens
Source: Harmonizome dataset GO Biological Process Annotations
Set type: biological process
Association: gene-biological process associations from curated gene annotations
Measurement: association by literature curation

Genes (9):
- ASPNAT (aspartate N-acetyltransferase)
- DRD1 (dopamine receptor D1)
- DRD2 (dopamine receptor D2)
- DRD3 (dopamine receptor D3)
- DRD4 (dopamine receptor D4)
- GDNF (glial cell derived neurotrophic factor)
- RAB3B (RAB3B, member RAS oncogene family)
- SNCA (synuclein alpha)
- TOR1A (torsin family 1 member A)

Gene list: regulation of dopamine uptake involved in synaptic transmission
Any process that modulates the frequency, rate or extent of the directed movement of the catecholamine neurotransmitter dopamine into a cell. (Gene Ontology, GO_0051584)
Link: http://amigo.geneontology.org/amigo/term/GO:0051584
